Organism: Arabidopsis thaliana
Source: Plant Cistrome DAP-seq (O'Malley et al. 2016) (part 1 of 2)
Assay: DAP-seq on native, methylated leaf genomic DNA
Peaks: 15745
Target rule: peak summit from 1,000 bp upstream to 200 bp downstream of the gene start

Genes with a peak near their start (5109):
3xHMG-box2, 4CL1, 5PTase14, A/N-InvA, AAC2, AACT1, AAE12, AAE14, AAE15, AAE16, AAE2, AAE3, AAE7, AAK6, AAP1, AAP8, AAPT1, AAR3, ABA4, ABC1, ABCA11, ABCA12, ABCB14, ABCB21, ABCB25,
ABCB26, ABCB7, ABCC1, ABCC10, ABCC11, ABCC12, ABCC13, ABCC14, ABCC3, ABCC7, ABCE1, ABCF5, ABCG19, ABCG20, ABCG24, ABCG32, ABCG40, ABCG43, ABCG8, ABCI19, ABF1, ABF4, ABP1, ABS2, ACA1,
ACA4, ACA9, ACAT2, ACBP3, ACBP5, ACD32.1, ACDO1, ACHT2, ACHT4, ACHT5, ACO1, ACO2, ACOS5, ACP2, ACP3, ACR9, ACS7, ACS8, ACT1, ACT11, ACT3, ACT7, ACT8, ACT9, ADC1,
ADC2, ADF3, ADF7, ADK1, ADR1-L1, ADS4, ADT2, AFB4, AFB5, AG, AGD1, AGD5, AGL103, AGL13, AGL15, AGL17, AGL18, AGL19, AGL20, AGL21, AGL23, AGL30, AGL33, AGL38, AGL41,
AGL42, AGL44, AGL55, AGL56, AGL6, AGL71, AGL97, AGL98, AGL99, AGO3, AGO9, AGP12, AGP16, AGP22, AGP3, AHP3, AHP4, AIG1, AIG2L, AIL7, AIM1, AIP2, AIR3, AIRP2, AK-LYS1,
AKN2, AKR2, AKR4C10, ALA3, ALDH10A8, ALDH22A1, ALDH6B2, ALDH7B4, ALE2, ALF5, ALMT9, alpha-ADR, AMSH2, AMT1;1, AMT1;3, AMT1;5, AMT2, ANN5, ANTR2, AO1, AO4, AOC1, AOX1C, AOX2, AP1,
AP2, AP3, APC3, APC8, APD1, APG12B, APG8H, APL2, APO1, APS2, APT4, ARA-2, ARA1, ARABIDILLO-2, ARAC5, ARD4, ARF1, ARF2, ARFA1D, ARG1, ARGAH2, ARI1, ARLA1C, ARLA1D, ARP1,
ARP2, ARP6, ARR9, ARV2, AS1, AS2, ASA1, ASB1, ASE3, ASG2, ASG3, ASG5, ASML2, ASP4, ASPGB1, AT-HSFB2B, AT1G01170, AT1G01180, AT1G01225, AT1G01270, AT1G01305, AT1G01350, AT1G01440, AT1G01448, AT1G01453,
AT1G01540, AT1G01880, AT1G01890, AT1G01910, AT1G02160, AT1G02391, AT1G02405, AT1G02410, AT1G02420, AT1G02590, AT1G02830, AT1G02890, AT1G02990, AT1G03040, AT1G03050, AT1G03180, AT1G03260, AT1G03270, AT1G03280, AT1G03320, AT1G03743, AT1G03746, AT1G03830, AT1G03910, AT1G03920,
AT1G03960, AT1G03982, AT1G04320, AT1G04380, AT1G04684, AT1G04880, AT1G05030, AT1G05205, AT1G05280, AT1G05380, AT1G05450, AT1G05520, AT1G05550, AT1G05562, AT1G05575, AT1G05577, AT1G05785, AT1G05805, AT1G05860, AT1G05950, AT1G06050, AT1G06137, AT1G06170, AT1G06200, AT1G06210,
AT1G06470, AT1G06475, AT1G06480, AT1G06690, AT1G06790, AT1G06860, AT1G06880, AT1G06990, AT1G07160, AT1G07170, AT1G07210, AT1G07220, AT1G07280, AT1G07450, AT1G07460, AT1G07520, AT1G07700, AT1G07702, AT1G07728, AT1G07747, AT1G07870, AT1G07940, AT1G07990, AT1G08160, AT1G08310,
AT1G08340, AT1G08440, AT1G08592, AT1G08800, AT1G08985, AT1G09026, AT1G09040, AT1G09060, AT1G09150, AT1G09230, AT1G09245, AT1G09310, AT1G09470, AT1G09480, AT1G09500, AT1G09510, AT1G09520, AT1G09550, AT1G09580, AT1G09600, AT1G09710, AT1G09794, AT1G09880, AT1G10000, AT1G10020,
AT1G10120, AT1G10180, AT1G10385, AT1G10586, AT1G10588, AT1G10650, AT1G10652, AT1G10682, AT1G10740, AT1G10745, AT1G10747, AT1G10750, AT1G10820, AT1G10865, AT1G11010, AT1G11040, AT1G11100, AT1G11110, AT1G11125, AT1G11170, AT1G11360, AT1G11380, AT1G11470, AT1G11490, AT1G11500,
AT1G11540, AT1G11608, AT1G11700, AT1G11940, AT1G12000, AT1G12100, AT1G12170, AT1G12180, AT1G12190, AT1G12290, AT1G12300, AT1G12380, AT1G12411, AT1G12423, AT1G12500, AT1G12530, AT1G12672, AT1G12805, AT1G12810, AT1G12938, AT1G13340, AT1G13370, AT1G13380, AT1G13390, AT1G13410,
AT1G13490, AT1G13520, AT1G13630, AT1G13635, AT1G13750, AT1G13760, AT1G13930, AT1G13940, AT1G14010, AT1G14020, AT1G14160, AT1G14210, AT1G14450, AT1G14455, AT1G14500, AT1G14549, AT1G14570, AT1G14630, AT1G14755, AT1G14770, AT1G14810, AT1G14890, AT1G14970, AT1G15030, AT1G15230,
AT1G15240, AT1G15400, AT1G15410, AT1G15415, AT1G15590, AT1G15800, AT1G15810, AT1G15850, AT1G15860, AT1G16080, AT1G16100, AT1G16250, AT1G16310, AT1G16350, AT1G16360, AT1G16430, AT1G16950, AT1G17090, AT1G17150, AT1G17340, AT1G17540, AT1G17545, AT1G17744, AT1G17780, AT1G17830,
AT1G17850, AT1G17860, AT1G17940, AT1G18090, AT1G18340, AT1G18410, AT1G18420, AT1G18460, AT1G18470, AT1G18530, AT1G18680, AT1G18740, AT1G18760, AT1G18773, AT1G18990, AT1G19000, AT1G19040, AT1G19110, AT1G19160, AT1G19170, AT1G19210, AT1G19320, AT1G19430, AT1G19490, AT1G19500,
AT1G19530, AT1G19550, AT1G19880, AT1G19930, AT1G19960, AT1G20100, AT1G20110, AT1G20210, AT1G20240, AT1G20360, AT1G20380, AT1G20400, AT1G20500, AT1G20680, AT1G20691, AT1G20770, AT1G20820, AT1G20870, AT1G20875, AT1G20890, AT1G20967, AT1G21000, AT1G21050, AT1G21065, AT1G21070,
AT1G21140, AT1G21280, AT1G21281, AT1G21350, AT1G21380, AT1G21400, AT1G21420, AT1G21660, AT1G21670, AT1G21722, AT1G21790, AT1G21810, AT1G21835, AT1G22000, AT1G22065, AT1G22180, AT1G22330, AT1G22460, AT1G22490, AT1G22540, AT1G22767, AT1G22790, AT1G22800, AT1G22810, AT1G22830,
AT1G22882, AT1G22930, AT1G22950, AT1G23130, AT1G23170, AT1G23201, AT1G23340, AT1G23580, AT1G23680, AT1G23700, AT1G23770, AT1G23935, AT1G23970, AT1G24000, AT1G24095, AT1G24140, AT1G24145, AT1G24147, AT1G24220, AT1G24256, AT1G24405, AT1G24420, AT1G24485, AT1G24620, AT1G24650,
AT1G25260, AT1G25360, AT1G25422, AT1G25570, AT1G26090, AT1G26170, AT1G26200, AT1G26270, AT1G26540, AT1G26550, AT1G26590, AT1G26610, AT1G26665, AT1G26720, AT1G26796, AT1G26850, AT1G26921, AT1G26930, AT1G26976, AT1G27040, AT1G27060, AT1G27070, AT1G27110, AT1G27135, AT1G27210,
AT1G27240, AT1G27690, AT1G27850, AT1G27890, AT1G27921, AT1G28007, AT1G28040, AT1G28180, AT1G28250, AT1G28305, AT1G28306, AT1G28390, AT1G28590, AT1G28600, AT1G28700, AT1G28930, AT1G28940, AT1G29090, AT1G29140, AT1G29530, AT1G29540, AT1G29670, AT1G29840, AT1G29850, AT1G30160,
AT1G30170, AT1G30240, AT1G30350, AT1G30455, AT1G30473, AT1G30515, AT1G30550, AT1G30730, AT1G30740, AT1G30760, AT1G30780, AT1G30890, AT1G31000, AT1G31040, AT1G31090, AT1G31390, AT1G31410, AT1G31450, AT1G31550, AT1G31670, AT1G31730, AT1G31760, AT1G31875, AT1G31935, AT1G32090,
AT1G32140, AT1G32172, AT1G32280, AT1G32360, AT1G32385, AT1G32600, AT1G32670, AT1G32780, AT1G32910, AT1G32950, AT1G33270, AT1G33340, AT1G33420, AT1G33470, AT1G33710, AT1G33770, AT1G33810, AT1G33870, AT1G33890, AT1G33900, AT1G33950, AT1G34030, AT1G34200, AT1G34220, AT1G34360,
AT1G34560, AT1G34640, AT1G34770, AT1G35183, AT1G35190, AT1G35430, AT1G35560, AT1G35780, AT1G36920, AT1G36940, AT1G36942, AT1G36970, AT1G36980, AT1G37000, AT1G37020, AT1G38131, AT1G42080, AT1G42190, AT1G42440, AT1G42480, AT1G42980, AT1G43145, AT1G43580, AT1G43667, AT1G43765,
AT1G44010, AT1G44080, AT1G44094, AT1G44160, AT1G44180, AT1G44760, AT1G44790, AT1G44820, AT1G45229, AT1G45231, AT1G45242, AT1G45332, AT1G45403, AT1G45688, AT1G46840, AT1G47330, AT1G47540, AT1G47610, AT1G47670, AT1G47680, AT1G47765, AT1G47970, AT1G48070, AT1G48080, AT1G48160,
AT1G48405, AT1G48640, AT1G48780, AT1G48840, AT1G48953, AT1G48960, AT1G49000, AT1G49230, AT1G49260, AT1G49560, AT1G49640, AT1G49650, AT1G49690, AT1G49750, AT1G49960, AT1G50020, AT1G50220, AT1G50380, AT1G50390, AT1G50400, AT1G50450, AT1G50470, AT1G50659, AT1G50680, AT1G50690,
AT1G50760, AT1G50770, AT1G50780, AT1G50790, AT1G50820, AT1G50830, AT1G51035, AT1G51090, AT1G51120, AT1G51130, AT1G51210, AT1G51355, AT1G51400, AT1G51620, AT1G51670, AT1G51745, AT1G51790, AT1G51805, AT1G51810, AT1G51820, AT1G51890, AT1G51910, AT1G52000, AT1G52170, AT1G52200,
AT1G52320, AT1G52343, AT1G52347, AT1G52440, AT1G52470, AT1G52660, AT1G52825, AT1G52857, AT1G53025, AT1G53030, AT1G53035, AT1G53100, AT1G53110, AT1G53180, AT1G53210, AT1G53233, AT1G53325, AT1G53330, AT1G53340, AT1G53370, AT1G53460, AT1G53541, AT1G53542, AT1G53543, AT1G53600,
AT1G53625, AT1G53633, AT1G53635, AT1G53790, AT1G53800, AT1G54110, AT1G54310, AT1G54410, AT1G54420, AT1G54460, AT1G54530, AT1G54575, AT1G54620, AT1G54775, AT1G54820, AT1G54840, AT1G54850, AT1G54890, AT1G54980, AT1G55050, AT1G55152, AT1G55175, AT1G55200, AT1G55260, AT1G55475,
AT1G55700, AT1G55770, AT1G55840, AT1G56140, AT1G56145, AT1G56180, AT1G56190, AT1G56230, AT1G56242, AT1G56345, AT1G56553, AT1G56555, AT1G56660, AT1G57550, AT1G57570, AT1G57610, AT1G57613, AT1G57710, AT1G57730, AT1G57765, AT1G58070, AT1G58310, AT1G58400, AT1G58420, AT1G59660,
AT1G59710, AT1G59885, AT1G59910, AT1G60130, AT1G60230, AT1G60380, AT1G60400, AT1G60410, AT1G60560, AT1G60570, AT1G60590, AT1G60610, AT1G60700, AT1G60730, AT1G60740, AT1G60840, AT1G60970, AT1G61090, AT1G61095, AT1G61100, AT1G61230, AT1G61270, AT1G61280, AT1G61330, AT1G61480,
AT1G61575, AT1G61710, AT1G61770, AT1G61780, AT1G61790, AT1G61850, AT1G62030, AT1G62120, AT1G62130, AT1G62150, AT1G62160, AT1G62210, AT1G62290, AT1G62310, AT1G62320, AT1G62530, AT1G62680, AT1G62730, AT1G62920, AT1G62970, AT1G63070, AT1G63100, AT1G63105, AT1G63295, AT1G63310,
AT1G63340, AT1G63560, AT1G63600, AT1G63720, AT1G63750, AT1G63820, AT1G63830, AT1G63840, AT1G63870, AT1G63950, AT1G64180, AT1G64295, AT1G64300, AT1G64310, AT1G64355, AT1G64360, AT1G64561, AT1G64572, AT1G64610, AT1G64620, AT1G64625, AT1G64710, AT1G64850, AT1G64870, AT1G64880,
AT1G64890, AT1G65050, AT1G66045, AT1G66070, AT1G66190, AT1G66210, AT1G66220, AT1G66235, AT1G66360, AT1G66430, AT1G66460, AT1G66650, AT1G66860, AT1G66900, AT1G67000, AT1G67050, AT1G67130, AT1G67270, AT1G67325, AT1G67328, AT1G67330, AT1G67480, AT1G67510, AT1G67700, AT1G67720,
AT1G67780, AT1G67790, AT1G67855, AT1G68140, AT1G68230, AT1G68260, AT1G68270, AT1G68280, AT1G68400, AT1G68410, AT1G68420, AT1G68440, AT1G68500, AT1G68552, AT1G68570, AT1G68580, AT1G68600, AT1G68700, AT1G68905, AT1G68950, AT1G69050, AT1G69252, AT1G69460, AT1G69480, AT1G69580,
AT1G69650, AT1G69760, AT1G69825, AT1G69910, AT1G70180, AT1G70185, AT1G70190, AT1G70220, AT1G70250, AT1G70430, AT1G70740, AT1G70750, AT1G70810, AT1G70820, AT1G70870, AT1G70900, AT1G70944, AT1G71015, AT1G71070, AT1G71350, AT1G71360, AT1G71430, AT1G71490, AT1G71695, AT1G71910,
AT1G72160, AT1G72170, AT1G72200, AT1G72220, AT1G72350, AT1G72430, AT1G72460, AT1G72490, AT1G72510, AT1G72540, AT1G72550, AT1G72740, AT1G72810, AT1G72820, AT1G72920, AT1G72960, AT1G73390, AT1G73400, AT1G73440, AT1G73480, AT1G73550, AT1G73580, AT1G73602, AT1G73650, AT1G73660,
AT1G73860, AT1G73940, AT1G74140, AT1G74150, AT1G74290, AT1G74300, AT1G74460, AT1G74510, AT1G74800, AT1G74830, AT1G74860, AT1G74875, AT1G74940, AT1G75060, AT1G75070, AT1G75150, AT1G75160, AT1G75260, AT1G75420, AT1G75510, AT1G75530, AT1G75620, AT1G75760, AT1G75890, AT1G75960,
AT1G76170, AT1G76220, AT1G76250, AT1G76280, AT1G76590, AT1G76728, AT1G76740, AT1G76780, AT1G76910, AT1G77090, AT1G77100, AT1G77150, AT1G77160, AT1G77220, AT1G77260, AT1G77270, AT1G77280, AT1G77400, AT1G77460, AT1G77525, AT1G77530, AT1G77580, AT1G77600, AT1G77610, AT1G77650,
AT1G77660, AT1G77670, AT1G77750, AT1G77885, AT1G77932, AT1G77960, AT1G78060, AT1G78070, AT1G78310, AT1G78810, AT1G78860, AT1G78880, AT1G78882, AT1G78890, AT1G78940, AT1G78995, AT1G79020, AT1G79160, AT1G79480, AT1G79510, AT1G79720, AT1G79890, AT1G80120, AT1G80140, AT1G80180,
AT1G80220, AT1G80400, AT1G80780, AT1G80850, AT2G01023, AT2G01090, AT2G01130, AT2G01275, AT2G01667, AT2G01740, AT2G01818, AT2G01820, AT2G02490, AT2G02590, AT2G02870, AT2G03350, AT2G03470, AT2G03500, AT2G03580, AT2G03630, AT2G03913, AT2G04034, AT2G04039, AT2G04045, AT2G04280,
AT2G04570, AT2G04675, AT2G04840, AT2G04852, AT2G05060, AT2G05420, AT2G05510, AT2G05530, AT2G05540, AT2G05752, AT2G05755, AT2G05995, AT2G06025, AT2G06960, AT2G07020, AT2G07362, AT2G07505, AT2G07738, AT2G07795, AT2G08986, AT2G10260, AT2G10537, AT2G10975, AT2G11005, AT2G11010,
AT2G11270, AT2G11271, AT2G11623, AT2G11910, AT2G12170, AT2G12200, AT2G12945, AT2G13363, AT2G13550, AT2G13660, AT2G13665, AT2G14080, AT2G14110, AT2G14760, AT2G14860, AT2G14910, AT2G15010, AT2G15260, AT2G15345, AT2G15500, AT2G15560, AT2G15590, AT2G15610, AT2G15740, AT2G15770,
AT2G15780, AT2G15830, AT2G16510, AT2G16860, AT2G16870, AT2G17043, AT2G17080, AT2G17140, AT2G17280, AT2G17295, AT2G17300, AT2G17442, AT2G17590, AT2G17830, AT2G17880, AT2G18010, AT2G18100, AT2G18110, AT2G18150, AT2G18240, AT2G18370, AT2G18410, AT2G18480, AT2G18490, AT2G18740,
AT2G18917, AT2G18940, AT2G19000, AT2G19010, AT2G19060, AT2G19160, AT2G19210, AT2G19290, AT2G19460, AT2G19572, AT2G19750, AT2G19970, AT2G20030, AT2G20070, AT2G20080, AT2G20142, AT2G20280, AT2G20390, AT2G20400, AT2G20595, AT2G20597, AT2G20616, AT2G20618, AT2G20720, AT2G20725,
AT2G20740, AT2G20780, AT2G20784, AT2G20921, AT2G20940, AT2G20950, AT2G21120, AT2G21130, AT2G21480, AT2G21780, AT2G21930, AT2G21990, AT2G22050, AT2G22060, AT2G22280, AT2G22345, AT2G22370, AT2G22380, AT2G22520, AT2G22530, AT2G22580, AT2G22620, AT2G22650, AT2G22790, AT2G22880,
AT2G22941, AT2G22955, AT2G22960, AT2G23020, AT2G23090, AT2G23093, AT2G23142, AT2G23370, AT2G23450, AT2G23520, AT2G23680, AT2G23900, AT2G23945, AT2G24170, AT2G24240, AT2G24285, AT2G24290, AT2G24320, AT2G24360, AT2G24370, AT2G24380, AT2G24390, AT2G24530, AT2G24696, AT2G24735,
AT2G24960, AT2G25185, AT2G25200, AT2G25270, AT2G25320, AT2G25400, AT2G25409, AT2G25410, AT2G25420, AT2G25605, AT2G25790, AT2G25800, AT2G25980, AT2G25990, AT2G26230, AT2G26340, AT2G26440, AT2G26490, AT2G26511, AT2G26690, AT2G26865, AT2G26940, AT2G27060, AT2G27080, AT2G27090,
AT2G27160, AT2G27270, AT2G27360, AT2G27402, AT2G27460, AT2G27500, AT2G27590, AT2G27650, AT2G27770, AT2G27775, AT2G28050, AT2G28060, AT2G28085, AT2G28140, AT2G28200, AT2G28320, AT2G28450, AT2G28460, AT2G28580, AT2G28680, AT2G28690, AT2G28780, AT2G29150, AT2G29170, AT2G29180,
AT2G29210, AT2G29290, AT2G29320, AT2G29370, AT2G29920, AT2G29930, AT2G29970, AT2G30050, AT2G30105, AT2G30180, AT2G30230, AT2G30300, AT2G30450, AT2G30480, AT2G30600, AT2G30615, AT2G30760, AT2G30766, AT2G30780, AT2G30940, AT2G30990, AT2G31040, AT2G31050, AT2G31218, AT2G31220,
AT2G31440, AT2G31460, AT2G31480, AT2G31490, AT2G31790, AT2G31800, AT2G31810, AT2G31985, AT2G32000, AT2G32050, AT2G32110, AT2G32190, AT2G32200, AT2G32275, AT2G32280, AT2G32295, AT2G32350, AT2G32600, AT2G32710, AT2G32750, AT2G32788, AT2G32820, AT2G32905, AT2G33051, AT2G33220,
AT2G33360, AT2G33420, AT2G33440, AT2G33509, AT2G33520, AT2G33585, AT2G33680, AT2G33690, AT2G33705, AT2G33720, AT2G33735, AT2G33850, AT2G34020, AT2G34050, AT2G34080, AT2G34100, AT2G34110, AT2G34200, AT2G34310, AT2G34580, AT2G34590, AT2G34620, AT2G34670, AT2G34910, AT2G34930,
AT2G35040, AT2G35050, AT2G35130, AT2G35140, AT2G35290, AT2G35330, AT2G35450, AT2G35460, AT2G35585, AT2G35612, AT2G35730, AT2G35820, AT2G35859, AT2G36030, AT2G36261, AT2G36280, AT2G36320, AT2G36325, AT2G36330, AT2G36340, AT2G36410, AT2G36440, AT2G36470, AT2G36485, AT2G36500,
AT2G36600, AT2G36695, AT2G36700, AT2G36710, AT2G36720, AT2G36770, AT2G36835, AT2G36860, AT2G36970, AT2G37050, AT2G37100, AT2G37150, AT2G37160, AT2G37200, AT2G37230, AT2G37320, AT2G37510, AT2G37540, AT2G37555, AT2G37780, AT2G37930, AT2G37980, AT2G38150, AT2G38330, AT2G38365,
AT2G38370, AT2G38450, AT2G38465, AT2G38544, AT2G38550, AT2G38710, AT2G38730, AT2G38780, AT2G38870, AT2G39020, AT2G39855, AT2G39950, AT2G40070, AT2G40110, AT2G40230, AT2G40290, AT2G40400, AT2G40530, AT2G40560, AT2G40570, AT2G40580, AT2G40720, AT2G40770, AT2G41190, AT2G41225,
AT2G41342, AT2G41390, AT2G41770, AT2G41780, AT2G41800, AT2G41910, AT2G41980, AT2G41990, AT2G42030, AT2G42080, AT2G42290, AT2G42300, AT2G42420, AT2G42490, AT2G42560, AT2G42660, AT2G42860, AT2G42940, AT2G42950, AT2G43110, AT2G43255, AT2G43270, AT2G43500, AT2G43930, AT2G43990,
AT2G44120, AT2G44130, AT2G44255, AT2G44260, AT2G44280, AT2G44300, AT2G44304, AT2G44310, AT2G44320, AT2G44330, AT2G44380, AT2G44525, AT2G44580, AT2G44730, AT2G44798, AT2G44940, AT2G44970, AT2G45120, AT2G45315, AT2G45380, AT2G45390, AT2G45460, AT2G45500, AT2G45520, AT2G45670,
AT2G45730, AT2G45750, AT2G45850, AT2G46000, AT2G46200, AT2G46320, AT2G46380, AT2G46455, AT2G46460, AT2G46493, AT2G46494, AT2G46940, AT2G46995, AT2G47120, AT2G47485, AT2G47630, AT2G47680, AT2G47690, AT2G47850, AT2G47870, AT2G47950, AT2G47960, AT3G01010, AT3G01130, AT3G01142,
AT3G01185, AT3G01260, AT3G01270, AT3G01300, AT3G01313, AT3G01316, AT3G01322, AT3G01324, AT3G01350, AT3G01620, AT3G01630, AT3G01880, AT3G02120, AT3G02400, AT3G02450, AT3G02480, AT3G02560, AT3G02590, AT3G02700, AT3G02710, AT3G02750, AT3G02790, AT3G02810, AT3G02820, AT3G03000,
AT3G03150, AT3G03330, AT3G03400, AT3G03405, AT3G03410, AT3G03420, AT3G03456, AT3G03580, AT3G03620, AT3G03626, AT3G03773, AT3G03776, AT3G03828, AT3G03852, AT3G04050, AT3G04150, AT3G04160, AT3G04500, AT3G04550, AT3G04820, AT3G04960, AT3G05170, AT3G05193, AT3G05270, AT3G05320,
AT3G05400, AT3G05430, AT3G05470, AT3G05570, AT3G05610, AT3G05640, AT3G05725, AT3G05830, AT3G05920, AT3G05936, AT3G06000, AT3G06019, AT3G06145, AT3G06150, AT3G06160, AT3G06270, AT3G06310, AT3G06440, AT3G06520, AT3G06665, AT3G06700, AT3G06710, AT3G06760, AT3G06778, AT3G06962,
AT3G07110, AT3G07210, AT3G07215, AT3G07340, AT3G07620, AT3G07730, AT3G07820, AT3G08600, AT3G08630, AT3G08660, AT3G08740, AT3G08810, AT3G08820, AT3G08870, AT3G08880, AT3G08910, AT3G08920, AT3G08930, AT3G08943, AT3G08947, AT3G09000, AT3G09080, AT3G09085, AT3G09110, AT3G09140,
AT3G09190, AT3G09405, AT3G09440, AT3G09580, AT3G09590, AT3G09595, AT3G09620, AT3G09630, AT3G09800, AT3G09850, AT3G09860, AT3G09950, AT3G09960, AT3G09970, AT3G10015, AT3G10040, AT3G10080, AT3G10180, AT3G10185, AT3G10190, AT3G10210, AT3G10300, AT3G10310, AT3G10320, AT3G10510,
AT3G10526, AT3G10770, AT3G10780, AT3G10810, AT3G11100, AT3G11120, AT3G11150, AT3G11250, AT3G11300, AT3G11385, AT3G11395, AT3G11420, AT3G11640, AT3G11740, AT3G11760, AT3G11870, AT3G12100, AT3G12385, AT3G12390, AT3G12710, AT3G12760, AT3G12835, AT3G12840, AT3G12850, AT3G12860,
AT3G12930, AT3G12940, AT3G12965, AT3G13040, AT3G13061, AT3G13062, AT3G13140, AT3G13180, AT3G13190, AT3G13223, AT3G13224, AT3G13240, AT3G13275, AT3G13277, AT3G13340, AT3G13350, AT3G13433, AT3G13437, AT3G13440, AT3G13610, AT3G13650, AT3G13660, AT3G13680, AT3G13830, AT3G13845,
AT3G13880, AT3G14060, AT3G14160, AT3G14220, AT3G14330, AT3G14340, AT3G14380, AT3G14430, AT3G14475, AT3G14480, AT3G14520, AT3G14700, AT3G14750, AT3G14760, AT3G15040, AT3G15055, AT3G15160, AT3G15460, AT3G15480, AT3G15490, AT3G15534, AT3G15570, AT3G15610, AT3G15680, AT3G15710,
AT3G15740, AT3G15750, AT3G15860, AT3G15870, AT3G15940, AT3G15960, AT3G16220, AT3G16230, AT3G16330, AT3G16560, AT3G16660, AT3G16700, AT3G16851, AT3G16990, AT3G17080, AT3G17140, AT3G17152, AT3G17155, AT3G17230, AT3G17270, AT3G17400, AT3G17620, AT3G17626, AT3G17800, AT3G17850,
AT3G17890, AT3G17900, AT3G17940, AT3G17950, AT3G17998, AT3G18020, AT3G18150, AT3G18170, AT3G18291, AT3G18300, AT3G18360, AT3G18362, AT3G18450, AT3G18460, AT3G18773, AT3G18860, AT3G18930, AT3G18940, AT3G19020, AT3G19085, AT3G19200, AT3G19274, AT3G19320, AT3G19330, AT3G19410,
AT3G19515, AT3G19520, AT3G19540, AT3G19680, AT3G19690, AT3G20010, AT3G20015, AT3G20170, AT3G20220, AT3G20230, AT3G20240, AT3G20300, AT3G20395, AT3G20490, AT3G20590, AT3G20620, AT3G20820, AT3G20898, AT3G20966, AT3G21000, AT3G21080, AT3G21210, AT3G21300, AT3G21310, AT3G21320,
AT3G21338, AT3G21460, AT3G21465, AT3G21610, AT3G21670, AT3G21690, AT3G21790, AT3G21810, AT3G21900, AT3G21990, AT3G22020, AT3G22040, AT3G22100, AT3G22142, AT3G22180, AT3G22240, AT3G22440, AT3G22580, AT3G22750, AT3G22850, AT3G22910, AT3G22961, AT3G22968, AT3G22970, AT3G23145,
AT3G23270, AT3G23320, AT3G23370, AT3G23460, AT3G23480, AT3G23540, AT3G23570, AT3G23650, AT3G23740, AT3G23750, AT3G23760, AT3G23770, AT3G23840, AT3G24000, AT3G24020, AT3G24030, AT3G24065, AT3G24080, AT3G24150, AT3G24210, AT3G24230, AT3G24542, AT3G24640, AT3G24700, AT3G24730,
AT3G24760, AT3G24790, AT3G24840, AT3G25060, AT3G25233, AT3G25240, AT3G25260, AT3G25590, AT3G25700, AT3G25715, AT3G25727, AT3G25795, AT3G25960, AT3G26380, AT3G26460, AT3G26470, AT3G26490, AT3G26850, AT3G26870, AT3G26920, AT3G26990, AT3G27090, AT3G27120, AT3G27150, AT3G27290,
AT3G27400, AT3G27470, AT3G27835, AT3G28140, AT3G28260, AT3G28550, AT3G28590, AT3G28600, AT3G28610, AT3G28680, AT3G28715, AT3G28850, AT3G28925, AT3G29033, AT3G29060, AT3G29255, AT3G29340, AT3G29580, AT3G29636, AT3G29680, AT3G29791, AT3G30220, AT3G30345, AT3G30730, AT3G30820,
AT3G30841, AT3G32150, AT3G32160, AT3G32180, AT3G32920, AT3G32930, AT3G32940, AT3G33187, AT3G36659, AT3G41761, AT3G41979, AT3G42140, AT3G43120, AT3G43170, AT3G43420, AT3G43480, AT3G43520, AT3G43570, AT3G43660, AT3G43670, AT3G43833, AT3G43930, AT3G43970, AT3G43980, AT3G44020,
AT3G44080, AT3G44090, AT3G44170, AT3G44261, AT3G44370, AT3G44440, AT3G44510, AT3G44570, AT3G44610, AT3G44620, AT3G44755, AT3G44810, AT3G44830, AT3G44950, AT3G45080, AT3G45093, AT3G45180, AT3G45200, AT3G45245, AT3G45320, AT3G45410, AT3G45490, AT3G45673, AT3G45810, AT3G45850,
AT3G45851, AT3G45935, AT3G46140, AT3G46310, AT3G46360, AT3G46380, AT3G46480, AT3G46570, AT3G46901, AT3G46920, AT3G46930, AT3G46990, AT3G47000, AT3G47550, AT3G47590, AT3G47800, AT3G47830, AT3G47890, AT3G47910, AT3G47920, AT3G47940, AT3G47980, AT3G48115, AT3G48185, AT3G48400,
AT3G48460, AT3G48510, AT3G48570, AT3G48745, AT3G48790, AT3G48820, AT3G49055, AT3G49130, AT3G49142, AT3G49160, AT3G49320, AT3G49330, AT3G49340, AT3G49350, AT3G49420, AT3G49510, AT3G49550, AT3G49551, AT3G49630, AT3G49725, AT3G49790, AT3G49796, AT3G49800, AT3G49810, AT3G49990,
AT3G50120, AT3G50123, AT3G50140, AT3G50200, AT3G50210, AT3G50270, AT3G50280, AT3G50337, AT3G50373, AT3G50390, AT3G50665, AT3G50695, AT3G50710, AT3G50751, AT3G50780, AT3G50825, AT3G50845, AT3G50860, AT3G51090, AT3G51120, AT3G51140, AT3G51150, AT3G51171, AT3G51210, AT3G51265,
AT3G51270, AT3G51290, AT3G51320, AT3G51325, AT3G51670, AT3G51720, AT3G51760, AT3G51870, AT3G52072, AT3G52100, AT3G52105, AT3G52155, AT3G52170, AT3G52230, AT3G52320, AT3G52360, AT3G52460, AT3G52480, AT3G52530, AT3G52535, AT3G52580, AT3G52620, AT3G52630, AT3G52640, AT3G52660,
AT3G52710, AT3G52920, AT3G52980, AT3G53050, AT3G53235, AT3G53370, AT3G53380, AT3G53390, AT3G53470, AT3G53640, AT3G53650, AT3G53740, AT3G53830, AT3G53840, AT3G53850, AT3G53965, AT3G53970, AT3G53990, AT3G54000, AT3G54210, AT3G54250, AT3G54290, AT3G54390, AT3G54400, AT3G54470,
AT3G54570, AT3G54780, AT3G55170, AT3G55180, AT3G55190, AT3G55570, AT3G55573, AT3G55580, AT3G55646, AT3G55720, AT3G55840, AT3G55930, AT3G55940, AT3G56030, AT3G56080, AT3G56180, AT3G56220, AT3G56250, AT3G56408, AT3G56600, AT3G56730, AT3G57000, AT3G57010, AT3G57030, AT3G57072,
AT3G57120, AT3G57450, AT3G57680, AT3G57720, AT3G57785, AT3G57790, AT3G57800, AT3G57810, AT3G57880, AT3G57990, AT3G58000, AT3G58060, AT3G58165, AT3G58200, AT3G58250, AT3G58510, AT3G58560, AT3G58580, AT3G58690, AT3G58720, AT3G58770, AT3G58950, AT3G59052, AT3G59068, AT3G59070,
AT3G59250, AT3G59260, AT3G59270, AT3G59290, AT3G59390, AT3G59430, AT3G59450, AT3G59470, AT3G59480, AT3G59780, AT3G59830, AT3G59840, AT3G59926, AT3G60040, AT3G60070, AT3G60080, AT3G60150, AT3G60260, AT3G60318, AT3G60410, AT3G60450, AT3G60480, AT3G60490, AT3G60510, AT3G60690,
AT3G60750, AT3G60800, AT3G60810, AT3G61198, AT3G61300, AT3G61410, AT3G61540, AT3G61660, AT3G61670, AT3G61678, AT3G61680, AT3G61690, AT3G61700, AT3G61715, AT3G61750, AT3G61755, AT3G61763, AT3G61770, AT3G61820, AT3G61980, AT3G62070, AT3G62270, AT3G62370, AT3G62540, AT3G62550,
AT3G62570, AT3G62620, AT3G62710, AT3G62810, AT3G62820, AT3G62920, AT3G62930, AT3G62940, AT3G62950, AT3G63090, AT3G63230, AT3G63240, AT3G63270, AT3G63380, AT3G63400, AT4G00280, AT4G00560, AT4G00590, AT4G00651, AT4G00870, AT4G01020, AT4G01090, AT4G01110, AT4G01570, AT4G01575,
AT4G01670, AT4G01703, AT4G01810, AT4G01890, AT4G01915, AT4G01985, AT4G02010, AT4G02110, AT4G02180, AT4G02340, AT4G02420, AT4G02480, AT4G02482, AT4G02485, AT4G02620, AT4G02630, AT4G02900, AT4G03120, AT4G03260, AT4G03410, AT4G03420, AT4G03490, AT4G03500, AT4G03600, AT4G03630,
AT4G03740, AT4G03950, AT4G04200, AT4G04315, AT4G04630, AT4G04690, AT4G04750, AT4G04790, AT4G05060, AT4G05095, AT4G05220, AT4G05230, AT4G05340, AT4G05350, AT4G05360, AT4G05497, AT4G07932, AT4G07965, AT4G08210, AT4G08230, AT4G08263, AT4G08267, AT4G08330, AT4G08380, AT4G08400,
AT4G08410, AT4G08460, AT4G08510, AT4G08520, AT4G08530, AT4G08555, AT4G08630, AT4G08690, AT4G08867, AT4G09420, AT4G09432, AT4G09490, AT4G09520, AT4G09560, AT4G09640, AT4G09950, AT4G10080, AT4G10110, AT4G10112, AT4G10160, AT4G10290, AT4G10320, AT4G10530, AT4G10620, AT4G10650,
AT4G10780, AT4G10910, AT4G10970, AT4G11030, AT4G11120, AT4G11177, AT4G11190, AT4G11340, AT4G11350, AT4G11405, AT4G11521, AT4G11540, AT4G11810, AT4G11910, AT4G12005, AT4G12090, AT4G12150, AT4G12280, AT4G12405, AT4G12432, AT4G12450, AT4G12700, AT4G12750, AT4G12840, AT4G12850,
AT4G12870, AT4G12900, AT4G13180, AT4G13190, AT4G13450, AT4G13505, AT4G13575, AT4G13580, AT4G13620, AT4G13720, AT4G13730, AT4G13760, AT4G14240, AT4G14301, AT4G14305, AT4G14368, AT4G14403, AT4G14548, AT4G14620, AT4G14622, AT4G14650, AT4G14720, AT4G14740, AT4G14900, AT4G14920

Regulon: GOA binding targets
Family: MADS
Product: GORDITA
GEO sample: GSM1925403
